GO term: translation release factor activity, codon nonspecific
Species: Homo sapiens
Database: Gene Ontology annotations
Description: A translation release factor that is not specific to particular codons; binds to guanine nucleotides.
Identifier: GO:0016150
Parent terms: is a translation release factor activity
Aspect: molecular function
Evidence codes: IBA biological aspect of ancestor; IDA direct assay

Genes annotated directly (1):
- MRPL58 (mitochondrial ribosomal protein L58): enables, IDA PMID:20186120; IDA PMID:33878294; IBA
